ZGLP1 (zinc finger GATA like protein 1)
Homo sapiens, ChEA3 tissue library, cervix

Content: genes co-expressed with the factor in samples of this tissue

Co-expressed genes (300):
ADM5, ADAMTSL5, TSEN54, MNX1, CBX2, STRA13, ICAM5, PGP, ANKRD13B, UNC119, CCNO, CCDC137, KREMEN2, MRPL38, PRSS56, METTL26, SLC25A22, TRMT1, RHBDL1, SLC25A39, C6orf136, GCAT, DECR2, UNK, TRABD,
MCIDAS, INPP5J, CBX4, PKDCC, AMH, CASKIN2, DCAF15, CBX8, MRPL23, ADAT3, ATG4D, AUP1, SELENOO, DCXR, REPIN1, ASPNAT, FBXL6, ALG3, ZNF598, ABTB2, KMT5C, PWP2, HIC2, UBE2O, EPOR,
RHOT2, PCSK4, FBXL15, FSTL3, TMEM259, NR2F6, RTN4R, PELP1, COMTD1, SIRT7, MMP15, PRRT1, UBALD1, MAP2K7, B4GALNT4, DUS3L, GPS1, SEMA3B, RNF126, SDF2L1, MCAT, MLST8, FAM174C, RFNG, MLF2,
DLX3, FGFR4, ZNF628, INO80E, YIF1B, MPV17L2, ASIC3, RP1-169K13.3, ROGDI, NAA80, POLRMTP1, AGER, ETV2, REXO1, EPOP, DUSP8, IGSF8, AXIN1, RAC3, CTAG2, PLPPR2, PRR7, TRIM47, SAP25, CLDND2,
TJAP1, EFNA2, FZD9, TMEM94, CHKB-CPT1B, TLX3, ZNF213, BIN1, SARS2, TNK1, ANO8, AKAP17A, TMEM161A, INPP5E, HOXC6, BGLAP, SLC2A8, SLC25A1, FBXL16, RP4-583P15.15, SOX12, RP11-313M3.1, GRIN1, ZDHHC8, ULK3,
C1QTNF12, ERCC2, PDXP, GALR3, PARP3, OTX1, FOXO6, YDJC, IFRD2, CCER2, DAZAP1, LRRC45, SNAPC4, NME3, NCLN, SNCG, TRIP6, TEAD4, CCDC116, USP2, CRYBB3, CACTIN, HYAL2, ZNF296, CLUH,
TIMM44, SCRN2, MAP3K10, DNMT3B, LIME1, ZNF692, CTXN1, GRINA, ACD, CD70, LTBR, CITED4, IRF2BP1, RPRM, BSG, THOP1, STX10, DAGLA, FASTK, CBS, SSBP4, CXXC1, EMC6, ISL2, NAA38,
RPUSD1, NDUFAF8, GAS2L1, SOX18, NPTX1, DUS1L, NDOR1, METRN, GAS2L2, CTU1, BAHCC1, PEX5, TRIM65, LDHD, NICOL1, GCGR, YJEFN3, SELENOM, LRFN1, PPAN, CDK10, ERF, IRX3, SETD1A, NSMF,
TAF1C, HDAC10, PNPLA2, RHOV, DMPK, RTN4RL2, DRC4, MRPL4, PRMT7, POLRMT, RP11-80H5.5, CEP131, PRR22, DUSP9, QRICH1, TMEM147, FOXL2, TAFAZZIN, ABHD8, ATXN7L2, P2RX5, MEIOSIN, PTGES2, MRPS34, TSPAN4,
PWWP2B, XAB2, SCYL1, ABCD1, FAM131C, HSPB7, CYP2D7, UCN, LONP1, CAPN10, DDX54, DDA1, PPFIA3, PLEKHH3, OGFR, PPT2, MEF2B, RGL3, DNAJA3, FAM222A, PEMT, PDE6G, DRD4, PRICKLE3, DHX30,
MAFA, PKN3, MAPK7, ATG4B, TESK1, HOXD4, NKX2-8, ATP6V0C, ST6GALNAC4, BPIFB4, RRP1, LGALS3BP, TEDC2, ATN1, SLC16A3, URAHP, CAMSAP3, MIR1199, SLC7A5, CLDN15, CDR2L, PYCR1, MIF, RP11-342M3.2, CLIC3,
ATP13A1, USP21, ENTPD2, SPOUT1, FSCN2, STK11IP, SMIM45, HYAL3, C19orf73, WBP2, E4F1, BORCS6, FRS3, HAGHL, FAM229A, NPDC1, TMEM132A, TMUB1, BARX1, PIEZO1, ESRP2, FLYWCH1, KLF18, DXO, POR
